chondrocyte activation (GO:0044566)
Danio rerio, FishEnrichr library GO Biological Process GeneRIF Predicted zscore

Set type: genes predicted for the term from their co-expression with genes already linked to it

Genes (103):
abcc6a ackr3b acvrl1 adgrg6 agr2 aqp3a atoh8 bmp2a bmp3 bmper cav1 cavin1b ccdc80 cd2ap cfl1l cldnb col10a1a col11a2 col12a1a col12a1b col18a1a col1a1a col1a1b col1a2 col2a1a
col2a1b col4a5 col9a1b crabp2a creb3l2 cyp26b1 dlx3b dusp6 egf ehd1b enpp1 enpp2 entpd5a erbb2 fgfr2 fgfr3 fhl1b fn1b foxc1b foxq1a fzd2 grhl1 hmgcs1 hspg2 ifitm5
igf2b igfbp3 ihhb inppl1a ism1 itga8 itgb1a jag1b jupa klf6a kremen1 krt8 loxl3b ltbp3 lum mafba mkxa mmp14a mmp14b mmp2 myo1cb net1 nkx3-2 pard6gb pax9
pdgfra pdgfrb piezo1 plod1a prp ptgdsb.1 pth1r rasl11b runx2b scube3 sdc2 sema3d serpine1 serpinh1b shhb slc26a2 slit3 smad1 sox9a sp7 sparc tgfb3 tp53bp2a tp63 twist3
vclb wls yap1
